Organism: Homo sapiens
Source: Alliance of Genome Resources disease annotations
Evidence codes: IAGP association of genotype and phenotype

Associated genes (1):
- CHD1 (chromodomain helicase DNA binding protein 1): implicated, IAGP

Disease: Pilarowski-Bjornsson syndrome
An autosomal dominant intellectual developmental disorder characterized by delayed development, impaired intellectual development, speech apraxia, and mild dysmorphic features that has material basis in heterozygous mutation in the CHD1 gene on chromosome 5q.
Identifier: DOID:0070757
Synonyms: CHD1-RELATED CONDITION; developmental delay and speech apraxia with or without seizures; PILBOS
Parent terms: is a autosomal dominant intellectual developmental disorder; is a syndrome
